R8AR(WBbt:0003992)
Caenorhabditis elegans, WormEnrichr library Anatomic Associations WormBase 2018

Set type: genes associated with an anatomical structure

Genes (27):
dmd-3, che-13, ldb-1, ceh-13, dop-4, mec-6, mab-20, bbs-5, pkd-2, mab-21, arl-6, osm-5, sop-3, che-2, bbs-8, ins-2, osm-12, lov-1, arl-13, ida-1, unc-130, bbs-1, eat-20, mab-23, ten-1,
mab-3, bbs-2
